# sodium ion transport (GO:0006814)

Organism: Caenorhabditis elegans
Source: WormEnrichr library Coexpression Predicted GO Biological Process 2018
Set type: genes predicted for the term from their co-expression with genes already linked to it

Genes (85):
tom-1, plc-1, unc-9, C02G6.2, mca-2, tank-1, nkb-3, gsp-3, alg-3, egl-8, dlk-1, fer-1, abt-2, F21D12.3, spe-15, rnh-1.1, ncr-1, gcy-28, pck-3, C38H2.2, H05L14.1, spe-41, ant-1.3, aman-3, kcc-2,
vglu-2, R11E3.1, Y116A8C.24, wht-5, wht-8, nhx-8, pde-4, tag-191, saeg-1, kin-1, tax-6, F59A6.4, F26A1.3, hecw-1, gcy-12, T21G5.1, cpna-1, T25B9.4, kin-5, wht-4, jph-1, acdh-8, ZC581.2, vha-5, catp-4,
kin-29, T25B9.5, mca-3, T05F1.8, catp-7, Y69E1A.3, F22B3.8, T06C10.3, abts-3, tpa-1, unc-36, frk-1, unc-43, ttbk-8.2, B0207.7, ceh-18, tbc-17, kin-2, unc-49, kcc-1, nep-2, spe-10, unc-82, mctp-1, alg-4,
ttbk-8.1, abt-1, rig-6, C27A7.5, glo-4, Y92H12A.2, prdh-1, W02B12.12, unc-13, T05A7.6
